# Malan syndrome

Organism: Rattus norvegicus
Source: Alliance of Genome Resources disease annotations
Evidence codes: IEA electronic annotation

A bone development disease that is characterized by overgrowth, advanced bone age, macrocephaly, and dysmorphic facial features and that has material basis in heterozygous mutation in the NFIX gene on chromosome 19p13.13.

Associated genes (1):
- Nfix (nuclear factor I X): implicated via orthology, IEA based on NFIX (Hsa), Nfix (Mmu)

Identifier: DOID:0112102
Synonyms: Malan overgrowth syndrome; MALNS; SOTOS2; Sotos syndrome 2
Parent terms: is a autosomal dominant disease; is a bone development disease
